# positive regulation of cell adhesion involved in single-species biofilm formation

Organism: Aspergillus nidulans FGSC A4
Source: Gene Ontology annotations
Aspect: biological process
Evidence codes: IEA electronic annotation

Any process that activates or increases the frequency, rate or extent of cell adhesion involved in single-species biofilm formation.

Genes annotated directly (1):
- ANIA_02278 (putative RSC complex subunit (Sth1)): involved in, IEA

Identifier: GO:1900189
Synonyms: up regulation of cell adhesion involved in single-species biofilm formation; up-regulation of cell adhesion involved in single-species biofilm formation; upregulation of cell adhesion involved in single-species biofilm formation
Parent terms: is a positive regulation of cell-substrate adhesion
Regulates: positively regulates cell adhesion involved in single-species biofilm formation
